Phenotype: decreased paired-pulse facilitation
Species: Rattus norvegicus
Database: Rat Genome Database, Mammalian Phenotype annotations
Description: reduction in the response of central synapses when activated twice in rapid succession; indicative of defects in short-term plasticity due to lack of increase of neurotransmitter release at the second stimulus
Identifier: MP:0002920
Synonyms: decreased paired pulse facilitation; reduced paired-pulse facilitation; reduced PPF
Parent terms: is a abnormal paired-pulse facilitation

Genes whose perturbation gives this phenotype (1):
- Elovl4 (ELOVL fatty acid elongase 4): PMID:32780351
